Organism: Candida tropicalis MYA-3404
Source: Gene Ontology annotations
Aspect: molecular function
Evidence codes: IEA electronic annotation

Genes annotated directly (1):
- ARO2: enables, IEA

GO term: chorismate synthase activity
Catalysis of the reaction: 5-O-(1-carboxyvinyl)-3-phosphoshikimate = chorismate + phosphate.
Identifier: GO:0004107
Parent terms: is a carbon-oxygen lyase activity, acting on phosphates
